Organism: Mus musculus
Source: miEAA, miRPathDB GO Molecular function mature

microRNAs (2):
mmu-miR-27a-5p, mmu-miR-675-3p

microRNA set: protein phosphatase binding
